Organism: Homo sapiens
Source: Harmonizome dataset COSMIC Cell Line Gene Mutation Profiles
Set type: cell line
Association: gene-cell line associations by mutation of gene in cell line
Measurement: gene mutation by data aggregation

Genes (127):
- GTPBP1 (GTP binding protein 1)
- NSD1 (nuclear receptor binding SET domain protein 1)
- ZNF485 (zinc finger protein 485)
- RBM6 (RNA binding motif protein 6)
- CES5A (carboxylesterase 5A)
- SON (SON DNA and RNA binding protein)
- STAT5A (signal transducer and activator of transcription 5A)
- AHI1 (Abelson helper integration site 1)
- SMAD4 (SMAD family member 4)
- DOCK5 (dedicator of cytokinesis 5)
- HSP90AB1 (heat shock protein 90 alpha family class B member 1)
- FUT4 (fucosyltransferase 4)
- MUC16 (mucin 16, cell surface associated)
- ACAA2 (acetyl-CoA acyltransferase 2)
- EPS15 (epidermal growth factor receptor pathway substrate 15)
- PACS2 (phosphofurin acidic cluster sorting protein 2)
- PKHD1 (PKHD1 ciliary IPT domain containing fibrocystin/polyductin)
- PBXIP1 (PBX homeobox interacting protein 1)
- BOD1L1 (biorientation of chromosomes in cell division 1 like 1)
- AP2M1 (adaptor related protein complex 2 subunit mu 1)
- MYO16 (myosin XVI)
- VSIG10 (V-set and immunoglobulin domain containing 10)
- KCNJ12 (potassium inwardly rectifying channel subfamily J member 12)
- BLOC1S5 (biogenesis of lysosomal organelles complex 1 subunit 5)
- IGF2R (insulin like growth factor 2 receptor)
- GPATCH2 (G-patch domain containing 2)
- DMXL1 (Dmx like 1)
- MUC5B (mucin 5B, oligomeric mucus/gel-forming)
- STAB2 (stabilin 2)
- CYP27C1 (cytochrome P450 family 27 subfamily C member 1)
- MUC5AC (mucin 5AC, oligomeric mucus/gel-forming)
- RO60 (Ro60, Y RNA binding protein)
- TUFM (Tu translation elongation factor, mitochondrial)
- HLX (H2.0 like homeobox)
- PTPN14 (protein tyrosine phosphatase non-receptor type 14)
- PRLR (prolactin receptor)
- SF3B3 (splicing factor 3b subunit 3)
- NEK6 (NIMA related kinase 6)
- CEP350 (centrosomal protein 350)
- HMCN1 (hemicentin 1)
- PLCL1 (phospholipase C like 1 (inactive))
- SH2B1 (SH2B adaptor protein 1)
- DCUN1D3 (defective in cullin neddylation 1 domain containing 3)
- OXCT1 (3-oxoacid CoA-transferase 1)
- USP29 (ubiquitin specific peptidase 29)
- ASB3 (ankyrin repeat and SOCS box containing 3)
- COASY (Coenzyme A synthase)
- BNC1 (basonuclin zinc finger protein 1)
- YBX3 (Y-box binding protein 3)
- NFE2L2 (NFE2 like bZIP transcription factor 2)
- HKDC1 (hexokinase domain containing 1)
- NAV3 (neuron navigator 3)
- NPY4R (neuropeptide Y receptor Y4)
- MUC19 (mucin 19, oligomeric (gene/pseudogene))
- SLC25A45 (solute carrier family 25 member 45)
- OR14J1 (olfactory receptor family 14 subfamily J member 1)
- CLCA4 (chloride channel accessory 4)
- ARFGAP1 (ARF GTPase activating protein 1)
- ADNP2 (ADNP homeobox 2)
- SLC12A5 (solute carrier family 12 member 5)
- LMOD1 (leiomodin 1)
- CNOT6L (CCR4-NOT transcription complex subunit 6 like)
- CFHR3 (complement factor H related 3)
- TRAPPC10 (trafficking protein particle complex subunit 10)
- PANK1 (pantothenate kinase 1)
- SLC12A7 (solute carrier family 12 member 7)
- KCNQ2 (potassium voltage-gated channel subfamily Q member 2)
- KNTC1 (kinetochore associated 1)
- KRT6A (keratin 6A)
- MYO1A (myosin IA)
- SIM2 (SIM bHLH transcription factor 2)
- CAPN1 (calpain 1)
- OR5H2 (olfactory receptor family 5 subfamily H member 2)
- CKAP5 (cytoskeleton associated protein 5)
- KDR (kinase insert domain receptor)
- TRIM4 (tripartite motif containing 4)
- PCSK9 (proprotein convertase subtilisin/kexin type 9)
- TUBA1B (tubulin alpha 1b)
- PSG11 (pregnancy specific beta-1-glycoprotein 11)
- FANCI (FA complementation group I)
- GALNT6 (polypeptide N-acetylgalactosaminyltransferase 6)
- WDR81 (WD repeat domain 81)
- STEAP1 (STEAP family member 1)
- CRLF1 (cytokine receptor like factor 1)
- ZNF658 (zinc finger protein 658)
- HLA-DRA (major histocompatibility complex, class II, DR alpha)
- ODF2 (outer dense fiber of sperm tails 2)
- TLN1 (talin 1)
- E2F7 (E2F transcription factor 7)
- DLGAP3 (DLG associated protein 3)
- BAP1 (BRCA1 associated deubiquitinase 1)
- MTNR1B (melatonin receptor 1B)
- KCNH1 (potassium voltage-gated channel subfamily H member 1)
- TMED5 (transmembrane p24 trafficking protein 5)
- MYH13 (myosin heavy chain 13)
- NOLC1 (nucleolar and coiled-body phosphoprotein 1)
- CECR2 (CECR2 histone acetyl-lysine reader)
- ZBTB8B (zinc finger and BTB domain containing 8B)
- CLSTN3 (calsyntenin 3)
- SEC61A2 (SEC61 translocon subunit alpha 2)
- PAN2 (poly(A) specific ribonuclease subunit PAN2)
- MPDZ (multiple PDZ domain crumbs cell polarity complex component)
- VHL (von Hippel-Lindau tumor suppressor)
- MED25 (mediator complex subunit 25)
- ZKSCAN5 (zinc finger with KRAB and SCAN domains 5)
- LRRC27 (leucine rich repeat containing 27)
- MRPL39 (mitochondrial ribosomal protein L39)
- ADCY5 (adenylate cyclase 5)
- TCF25 (TCF25 ribosome quality control complex subunit)
- PAPOLB (poly(A) polymerase beta)
- FAM120B (family with sequence similarity 120 member B)
- WWC2 (WW and C2 domain containing 2)
- PRDM16 (PR/SET domain 16)
- FAT4 (FAT atypical cadherin 4)
- PALLD (palladin, cytoskeletal associated protein)
- STMN2 (stathmin 2)
- PRDM6 (PR/SET domain 6)
- MCC (MCC regulator of Wnt signaling pathway)
- CAPN3 (calpain 3)
- BPNT1 (3'(2'), 5'-bisphosphate nucleotidase 1)
- SYNE1 (spectrin repeat containing nuclear envelope protein 1)
- SLC75A1 (solute carrier family 75 member 1)
- CRHR2 (corticotropin releasing hormone receptor 2)
- VSTM2A (V-set and transmembrane domain containing 2A)
- PPFIA2 (PPFI scaffold protein A2)
- FBXO43 (F-box protein 43)
- ATP2B1 (ATPase plasma membrane Ca2+ transporting 1)

Gene set: HA7-RCC
cell line derived from kidney (Catalogue of Somatic Mutations In Cancer)
